Organism: Caenorhabditis elegans
Source: Gene Ontology annotations
Aspect: biological process
Evidence codes: IBA biological aspect of ancestor; IDA direct assay; IEA electronic annotation; IGI genetic interaction; IMP mutant phenotype

Genes annotated directly (25):
- hif-1 (Hypoxia-inducible factor 1;PAS domain-containing protein): involved in, IMP PMID:20520707
- cul-1 (Cullin-1): involved in, IMP PMID:8681378; IEA
- ned-8 (Ubiquitin-like protein NEDD8): involved in, IMP (occurs in germ cell; has input egl-1; has input ced-13) PMID:18340346
- eya-1 (Protein phosphatase eya-1): involved in, IMP PMID:16154558
- abl-1 (F-actin binding domain-containing protein;Tyrosine-protein kinase;Tyrosine-protein kinase abl-1): involved in, IGI with ced-3 PMID:15273685; IGI with ced-9 PMID:15273685; IGI with egl-1 PMID:15273685; IMP PMID:15273685
- icd-1 (Transcription factor BTF3 homolog): involved in, IMP PMID:12944970
- tfg-1 (Protein tfg-1): involved in, IMP PMID:18635357
- ape-1: involved in, IGI with cep-1 PMID:12524540; IMP PMID:12524540
- csp-2 (Putative inactive caspase subunit p14): involved in, IGI with csp-3 PMID:19575016; IBA; IEA
- cgh-1 (ATP-dependent RNA helicase cgh-1): involved in, IMP PMID:11546739
- rad-51 (DNA repair protein RAD51 homolog): involved in, IMP PMID:12684824
- pag-3 (Zinc finger protein GFI1 homolog pag-3): involved in, IGI with ced-3 PMID:11923211; IMP PMID:11923211
- C44B11.1: involved in, IEA
- fsn-1 (F-box/SPRY domain-containing protein 1): involved in, IMP (occurs in germ cell; occurs in germ cell; happens during response to ionizing radiation) PMID:18340346
- vps-41 (Vacuolar protein sorting-associated protein 41 homolog): involved in, IMP PMID:15837622
- gck-1 (Germinal center kinase 1;non-specific serine/threonine protein kinase): involved in, IMP PMID:19826475
- mac-1 (Protein mac-1): involved in, IMP PMID:10101135
- mina-1 (Messenger RNA-binding inhibitor of apoptosis 1): acts upstream of or within positive effect, IMP PMID:30728462
- dad-1 (Dolichyl-diphosphooligosaccharide--protein glycosyltransferase subunit dad-1): involved in, IDA PMID:7556086
- ceh-30 (Homeobox protein ceh-30): involved in, IMP PMID:18056428
- lmtr-5 (Late endosomal/lysosomal adaptor and MAPK and MTOR activator 5): involved in, IEA
- tyr-2 (ShKT domain-containing protein): involved in, IDA PMID:20520707
- ced-9 (Apoptosis regulator ced-9): involved in, IGI with egl-1 PMID:11027303; IMP PMID:11027303; IBA
- csp-3 (Non-catalytic caspase homolog csp-3): involved in, IGI with csp-2 PMID:19575016; IMP PMID:19575016; IEA
- him-6 (RecQ-like DNA helicase blm-1): involved in, IMP PMID:16181657

Genes annotated directly: involved in, IBA (10):
akt-1, natc-1, prk-1, ubc-17, bir-1, prk-2, let-23, bir-2, akt-2, F13G3.10

Further genes annotated to more specific terms (19):
ced-3, ced-4, djr-1.1, djr-1.2, lrk-1, npp-14, pig-1, pmk-1, rbx-1, rpm-1, sek-1, skr-1, skr-7, strd-1, tag-120, tct-1, uri-1, xbx-6, Y42H9AR.2

GO term: negative regulation of apoptotic process
Any process that stops, prevents, or reduces the frequency, rate or extent of cell death by apoptotic process.
Identifier: GO:0043066
Synonyms: anti-apoptosis; down regulation of apoptosis; down-regulation of apoptosis; downregulation of apoptosis
Parent terms: is a regulation of apoptotic process; is a negative regulation of programmed cell death
Regulates: negatively regulates apoptotic process
Child terms with annotated genes: negative regulation of neuron apoptotic process (3); negative regulation of execution phase of apoptosis (5); negative regulation of apoptotic process involved in development (3); negative regulation of apoptotic signaling pathway (15)
